Disease: dilated cardiomyopathy 1Y
Species: Drosophila melanogaster
Database: Alliance of Genome Resources disease annotations
Description: A dilated cardiomyopathy that has material basis in mutation in the TPM1 gene on chromosome 15q22.1.
Identifier: DOID:0110457
Synonyms: CMD1Y
Parent terms: is a autosomal dominant disease; is a dilated cardiomyopathy
Evidence codes: IEA electronic annotation

Associated genes (2):
- Tm1 (Tropomyosin 1): implicated via orthology, IEA based on TPM1 (Hsa), Tpm1 (Mmu)
- Tm2 (Tropomyosin 2): implicated via orthology, IEA based on TPM1 (Hsa), Tpm1 (Mmu)
